PMC6910185 F6
Homo sapiens, Enrichr library PFOCR Pathways 2023

Study: PMC6910185
Set type: genes read from a pathway figure of a published paper
Resource: https://pfocr.wikipathways.org/

Genes (13):
- CDH1 (cadherin 1)
- FOS (Fos proto-oncogene, AP-1 transcription factor subunit)
- HIF1A (hypoxia inducible factor 1 subunit alpha)
- MDM2 (MDM2 proto-oncogene)
- MMP2 (matrix metallopeptidase 2)
- MMP9 (matrix metallopeptidase 9)
- MTOR (mechanistic target of rapamycin kinase)
- PTEN (phosphatase and tensin homolog)
- SRC (SRC proto-oncogene, non-receptor tyrosine kinase)
- STAT3 (signal transducer and activator of transcription 3)
- TAFAZZIN (tafazzin, phospholipid-lysophospholipid transacylase)
- VASP (vasodilator stimulated phosphoprotein)
- YAP1 (Yes1 associated transcriptional regulator)
